microRNA set: GPRC5C
Species: Homo sapiens
Database: miEAA, miRTarBase mature

microRNAs (36):
- hsa-miR-1233-5p
- hsa-miR-1273h-5p
- hsa-miR-1298-3p
- hsa-miR-149-3p
- hsa-miR-1538
- hsa-miR-219b-5p
- hsa-miR-30b-3p
- hsa-miR-3180-5p
- hsa-miR-335-5p
- hsa-miR-3605-5p
- hsa-miR-3689a-3p
- hsa-miR-3689b-3p
- hsa-miR-3689c
- hsa-miR-4667-5p
- hsa-miR-4700-5p
- hsa-miR-4728-5p
- hsa-miR-4730
- hsa-miR-4745-3p
- hsa-miR-486-3p
- hsa-miR-488-5p
- hsa-miR-520a-5p
- hsa-miR-525-5p
- hsa-miR-5589-3p
- hsa-miR-637
- hsa-miR-663b
- hsa-miR-6770-3p
- hsa-miR-6778-5p
- hsa-miR-6779-5p
- hsa-miR-6780a-5p
- hsa-miR-6785-5p
- hsa-miR-6799-5p
- hsa-miR-6883-5p
- hsa-miR-6894-5p
- hsa-miR-7106-5p
- hsa-miR-7155-5p
- hsa-miR-8089
